Relations of Homo sapiens ARRDC5 in curated interaction databases, through Pathway Commons

ARRDC5 interacts with ERRFI1 (BioGRID) [PMID 20351267]; HSPB1 (IntAct/BioGRID) [PMID 25277244]; PDCD5 (BioGRID) [PMID 25603536].